Gene list: ERG11
Organism: Saccharomyces cerevisiae
Source: Enrichr library PPI Hub Proteins
Set type: proteins that physically interact with the named protein or belong to its complex
Resource: http://amp.pharm.mssm.edu/X2K

Genes (121):
ACF2, ADE17, AGP1, ARO8, CAB3, CAN1, CHO1, CHO2, COS1, COS4, COS8, CPT1, CYS4, DAL5, EHT1, ELO1, EMC2, EMC5, EPT1, ERG11, ERG2, ERG24, ERG25, ERG26, ERG27,
ERG28, ERG3, ERG4, ERG5, ERG6, ERG7, ERG9, ERP1, ERP2, ERV25, ERV29, FEN1, FLC1, FLC2, GAP1, GET1, GPI17, GPT2, GSF2, GTT1, HNM1, HSP82, HXT1, HXT3, HXT7,
HYR1, ILM1, IPP1, IST2, ITR1, JSN1, KES1, LAC1, MGM1, MID2, NCP1, NDI1, NUP100, NUP133, OLE1, ORM2, OSH6, OSH7, OST1, PEX30, PHO84, PHO86, PHS1, PIS1, PKR1,
PMC1, PMP2, PMP3, PMR1, POM33, PPZ1, PST2, RTN1, RTN2, SAC1, SCS7, SEC62, SEC63, SEY1, SHR3, SHU1, SIS2, SLC1, SND3, SOP4, SPC1, SPC2, SPF1, SRP14, SSA1,
SSB1, SSB2, SSH1, STE24, SUR2, SVP26, SWP1, TNA1, TPO4, UBP1, VAC8, VHS3, VID27, VMA21, VRG4, WBP1, WSC2, YDJ1, YET1, YOP1, YOR1
